Ttc9c
Mus musculus, miEAA, miRTarBase mature

microRNAs (8):
mmu-miR-5119, mmu-miR-509-5p, mmu-miR-3071-5p, mmu-miR-541-5p, mmu-miR-717, mmu-miR-681, mmu-miR-3097-3p, mmu-miR-3470b
